Organism: Mus musculus
Source: TFLink, small-scale evidence

Targets (3):
- Zhx2 (zinc fingers and homeoboxes 2): inferred by curator [TRRUST]; PMID 17056598, 29087512
- Wt1 (WT1 transcription factor): inferred by curator [TRRUST]; PMID 17056598, 29087512
- Zhx1 (zinc fingers and homeoboxes 1): inferred by curator [TRRUST]; PMID 17056598, 29087512

Transcription factor: Zhx3 (zinc fingers and homeoboxes 3)
